Organism: Caenorhabditis elegans
Source: WormEnrichr library GO Molecular Function AutoRIF
Set type: genes linked to the term through PubMed papers that mention both

Genes (103):
- sek-1 (Dual specificity mitogen-activated protein kinase kinase sek-1)
- dlk-1 (Mitogen-activated protein kinase kinase kinase dlk-1)
- lin-31 (Protein lin-31)
- gck-2 (Mitogen-activated protein kinase kinase kinase kinase)
- atf-2 (Transcription factor atf-2)
- bli-3 (Dual oxidase 1)
- pkc-3 (Protein kinase C-like 3)
- hsp-90 (Heat shock protein 90)
- egl-1 (Programmed cell death activator egl-1)
- gtl-2 (LSDAT_euk domain-containing protein)
- madd-4 (Protein madd-4)
- egl-10 (Regulator of G-protein signaling egl-10)
- eva-1 (Protein eva-1;SUEL-type lectin domain-containing protein)
- daf-12 (Nuclear hormone receptor HR3;Nuclear hormone receptor family member daf-12)
- nlp-29 (QWGYGGY-amide)
- glh-1 (ATP-dependent RNA helicase glh-1)
- ptrn-1 (Patronin (microtubule-binding protein) homolog)
- rnt-1 (Runt-related transcription factor rnt-1)
- egl-8 (1-phosphatidylinositol 4,5-bisphosphate phosphodiesterase;1-phosphatidylinositol 4,5-bisphosphate phosphodiesterase beta egl-8;Phosphoinositide phospholipase C)
- cep-1 (Transcription factor cep-1)
- let-363 (Target of rapamycin homolog)
- let-60 (Ras protein let-60)
- epg-7 (Autophagy-related protein 11 C-terminal domain-containing protein)
- dkf-1 (Serine/threonine-protein kinase dkf-1)
- unc-22 (Twitchin;non-specific serine/threonine protein kinase)
- faah-1 (Fatty acid amide hydrolase 1)
- swan-2 (WD_REPEATS_REGION domain-containing protein)
- skn-1 (BZIP domain-containing protein;Protein skinhead-1)
- let-19 (Mediator of RNA polymerase II transcription subunit 13)
- madd-3 (Protein kinase domain-containing protein;putative dual specificity protein kinase madd-3)
- rskn-1 (Putative ribosomal protein S6 kinase alpha-1;Ribosomal protein S6 kinase)
- ced-9 (Apoptosis regulator ced-9)
- rog-1 (IRS-type PTB domain-containing protein)
- dapk-1 (Death-associated protein kinase dapk-1;non-specific serine/threonine protein kinase)
- mak-1 (MAP kinase-activated protein kinase mak-1)
- lin-12 (lin-12/Notch intracellular domain)
- pqn-41 (Polyglutamine-repeat protein pqn-41)
- fbf-2 (Fem-3 mRNA-binding factor 2)
- wdr-23 (DDB1- and CUL4-associated factor 11 homolog)
- max-2 (Serine/threonine-protein kinase max-2;non-specific serine/threonine protein kinase)
- rab-5 (small monomeric GTPase)
- pdr-1 (E3 ubiquitin-protein ligase parkin;RBR-type E3 ubiquitin transferase;Ubiquitin-like domain-containing protein)
- mig-2 (Ras-related C3 botulinum toxin substrate 1;Signal recognition particle protein)
- rab-7 (Ras-related protein Rab-7a)
- F15E6.3 (Glycine-rich cell wall structural protein)
- fem-3 (Sex-determination protein fem-3)
- gon-2 (LSDAT_euk domain-containing protein;Transient receptor potential channel)
- cebp-1 (CCAAT/enhancer-binding protein homolog 1)
- daf-16 (Forkhead box protein O)
- daf-2 (Insulin-like receptor subunit beta;Protein kinase domain-containing protein;receptor protein-tyrosine kinase)
- glh-4 (ATP-dependent RNA helicase glh-4)
- rme-6 (Receptor-mediated endocytosis protein 6)
- mrp-1 (ABC-type glutathione-S-conjugate transporter)
- unc-40 (Netrin receptor unc-40)
- cup-5 (Polycystin cation channel PKD1/PKD2 domain-containing protein)
- hlh-30 (Helix-loop-helix protein 30)
- pmk-3 (Mitogen-activated protein kinase pmk-3;mitogen-activated protein kinase)
- glp-1 (glp-1/Notch intracellular domain)
- lgg-1 (Protein lgg-1)
- lig-4 (DNA ligase IV)
- daf-15 (Raptor N-terminal CASPase-like domain-containing protein)
- ddb-1 (DNA damage-binding protein 1)
- cdc-42 (Cell division control protein 42 homolog)
- fos-1 (Transcription factor fos-1)
- cki-1 (Cyclin-dependent kinase inhibitor 1)
- vhp-1 (Tyrosine-protein phosphatase vhp-1;protein-tyrosine-phosphatase)
- cul-4 (Cullin-4)
- kgb-1 (GLH-binding kinase 1)
- nsy-1 (Mitogen-activated protein kinase kinase kinase nsy-1;mitogen-activated protein kinase kinase kinase)
- pmk-1 (Mitogen-activated protein kinase pmk-1)
- gsk-3 (Glycogen synthase kinase-3)
- mpk-1 (Mitogen-activated protein kinase mpk-1)
- tph-1 (Biopterin-dependent aromatic amino acid hydroxylase family profile domain-containing protein)
- gpdh-1 (Glycerol-3-phosphate dehydrogenase)
- ins-18 (INSulin related)
- puf-8 (PUM-HD domain-containing protein)
- goa-1 (Guanine nucleotide-binding protein G(o) subunit alpha)
- mek-1 (Dual specificity mitogen-activated protein kinase kinase mek-1)
- fem-1 (Sex-determining protein fem-1)
- jun-1 (BZIP domain-containing protein;Transcription factor jun-1)
- duox-2 (NAD(P)H oxidase (H2O2-forming))
- dkf-2 (Serine/threonine-protein kinase dkf-2)
- F46C5.9 (WD_REPEATS_REGION domain-containing protein)
- tpa-1 (Protein kinase C-like 1)
- lys-3 (Lysozyme-like protein 3)
- mlk-1 (Mitogen-activated protein kinase kinase kinase mlk-1)
- gap-3 (Ras-GAP domain-containing protein;SH2 domain-containing protein)
- pgp-5 (P-GlycoProtein related)
- lin-35 (Retinoblastoma-like protein homolog lin-35)
- daf-19 (RFX-like transcription factor daf-19)
- lin-45 (Raf homolog serine/threonine-protein kinase)
- unc-43 (Calcium/calmodulin-dependent protein kinase II association-domain domain-containing protein;Calcium/calmodulin-dependent protein kinase type II)
- dpy-23 (AP-2 complex subunit mu)
- egl-30 (Guanine nucleotide-binding protein subunit alpha)
- kreg-1 (Protein kreg-1)
- rabx-5 (Rab5 GDP/GTP exchange factor)
- ets-4 (Transcription factor ets-4)
- tir-1 (ADP-ribosyl cyclase/cyclic ADP-ribose hydrolase;NAD(+) hydrolase tir-1;Sterile alpha and TIR motif-containing protein 1)
- lin-29 (C2H2-type domain-containing protein;Zinc finger transcription factor lin-29)
- svh-2 (Tyrosine-protein kinase receptor svh-2)
- csn-5 (COP9 signalosome complex subunit 5)
- nipi-3 (Protein nipi-3)
- atf-7 (Transcription factor atf-7)

Gene set: mitogen-activated protein kinase kinase kinase binding (GO:0031435)
